# pericardium morphogenesis

Organism: Homo sapiens
Source: miEAA, miRPathDB GO Biological process mature

microRNAs (3):
hsa-miR-296-5p hsa-miR-326 hsa-miR-146a-5p
